Factor: KAT7 (lysine acetyltransferase 7) (part 1 of 4)
Species: Homo sapiens
Database: GTRD 20.06
Method: at least one ChIP-seq meta-cluster of the factor in the promoter, -1000 to +100 bp from the transcription start site

Bound genes (10203):
A2M, A2M-AS1, AAAS, AACS, AADAT, AAMP, AAR2, AARS1, AARS2, AARSD1, AASDH, AASDHPPT, ABALON, ABAT, ABCA11P, ABCA15P, ABCA17P, ABCA3, ABCA4, ABCA7, ABCB10, ABCB4, ABCB6, ABCB7, ABCB9,
ABCC11, ABCC4, ABCC6, ABCC6P1, ABCC6P2, ABCD1, ABCD3, ABCD4, ABCE1, ABCF1, ABCF2, ABCF3, ABHD11, ABHD12, ABHD13, ABHD14A, ABHD14A-ACY1, ABHD14B, ABHD15, ABHD2, ABHD3, ABHD6, ABI1, ABI2, ABITRAM,
ABL1, ABL2, ABLIM1, ABR, ABRAXAS1, ABRAXAS2, ABT1, ABTB1, ABTB3, AC002310.2, AC002470.1, AC003102.1, AC003965.2, AC003991.1, AC004156.1, AC004771.3, AC004771.4, AC004803.1, AC004825.2, AC004839.2, AC004854.2, AC004895.1, AC004908.2, AC005005.3, AC005224.1,
AC005229.4, AC005288.1, AC005332.1, AC005332.4, AC005342.1, AC005486.1, AC005520.5, AC005523.1, AC005696.1, AC005779.2, AC005785.1, AC005786.2, AC006299.1, AC006504.7, AC007029.1, AC007493.2, AC007637.1, AC007686.3, AC007780.1, AC007834.1, AC007881.3, AC007991.3, AC008115.1, AC008115.3, AC008406.3,
AC008434.1, AC008543.5, AC008572.1, AC008592.2, AC008608.2, AC008622.2, AC008667.3, AC008667.4, AC008686.1, AC008734.2, AC008735.2, AC008738.1, AC008750.5, AC008764.6, AC008897.2, AC009061.1, AC009097.4, AC009126.1, AC009133.2, AC009133.4, AC009163.7, AC009269.5, AC009309.1, AC009403.2, AC009509.2,
AC009560.1, AC009570.1, AC009831.1, AC009961.1, AC010205.1, AC010271.2, AC010319.3, AC010336.1, AC010336.2, AC010504.1, AC010735.2, AC010761.2, AC010761.5, AC010997.2, AC011005.4, AC011445.2, AC011468.5, AC011498.1, AC011500.3, AC011510.1, AC011815.1, AC012306.2, AC012313.9, AC012358.3, AC012409.1,
AC012511.1, AC012615.1, AC012676.3, AC013394.1, AC013565.3, AC013731.1, AC015795.1, AC015802.4, AC015802.5, AC015813.4, AC015849.2, AC015912.3, AC015967.1, AC016027.1, AC016257.1, AC016405.2, AC016526.4, AC016773.1, AC016831.1, AC016876.3, AC017083.1, AC017100.1, AC018653.1, AC018653.3, AC018926.2,
AC019131.1, AC019257.2, AC020558.1, AC020659.2, AC020765.2, AC020910.5, AC021016.3, AC022098.2, AC022098.4, AC022167.2, AC022509.3, AC022916.1, AC023389.1, AC023509.3, AC023790.2, AC023906.3, AC024267.6, AC024909.1, AC025048.1, AC025162.2, AC025257.1, AC025271.3, AC025287.2, AC025442.1, AC025766.1,
AC026191.1, AC026202.2, AC026202.3, AC026461.3, AC026691.1, AC027277.2, AC027307.3, AC027644.3, AC027682.6, AC034102.3, AC034102.6, AC040914.1, AC044849.1, AC048341.2, AC051619.8, AC053503.5, AC064801.1, AC067750.1, AC067930.1, AC068025.1, AC068205.2, AC068389.2, AC068580.1, AC068724.1, AC068790.6,
AC068831.6, AC068987.2, AC069148.1, AC069185.1, AC069213.1, AC073046.1, AC073050.1, AC073263.2, AC073508.3, AC073842.2, AC073957.1, AC074044.1, AC074050.2, AC074212.1, AC074286.1, AC074327.1, AC078802.1, AC078846.1, AC078909.1, AC078929.1, AC079174.1, AC079305.1, AC079305.3, AC079313.2, AC079447.1,
AC079610.1, AC080013.5, AC080075.1, AC083843.2, AC083880.1, AC083900.1, AC084018.1, AC084125.1, AC084809.1, AC084871.1, AC087164.1, AC087239.1, AC087276.2, AC087289.2, AC087388.1, AC087623.2, AC087752.3, AC090115.1, AC090229.1, AC090409.1, AC090607.5, AC090844.2, AC090912.1, AC091053.2, AC091133.3,
AC091271.1, AC091965.1, AC091979.2, AC092117.1, AC092119.3, AC092171.4, AC092295.1, AC092431.1, AC092720.1, AC092944.1, AC093152.1, AC093503.1, AC093512.1, AC093627.3, AC093752.2, AC093904.1, AC096649.1, AC096920.1, AC097532.2, AC097639.1, AC099343.2, AC099811.5, AC100778.2, AC100778.3, AC100791.2,
AC100835.1, AC103591.3, AC103724.3, AC103952.1, AC104123.1, AC104187.1, AC104472.1, AC104506.1, AC104534.1, AC104564.4, AC105020.6, AC105137.2, AC106028.2, AC106739.1, AC107308.1, AC108673.2, AC110285.5, AC110769.1, AC110769.2, AC112220.2, AC112236.2, AC112907.3, AC114401.1, AC114488.3, AC114956.3,
AC115989.1, AC117394.2, AC118553.1, AC118658.1, AC118755.2, AC119427.1, AC120024.1, AC120114.2, AC120498.9, AC123768.2, AC126755.3, AC126763.1, AC126773.6, AC127002.2, AC128687.2, AC128709.3, AC131971.1, AC132872.1, AC133550.3, AC133552.5, AC133919.2, AC134043.2, AC134312.6, AC134349.1, AC134682.1,
AC134772.1, AC135050.5, AC135178.4, AC137579.1, AC137590.2, AC138393.3, AC138466.1, AC138932.2, AC139149.1, AC139530.1, AC142472.1, AC145207.7, AC145285.3, AC211476.2, AC233280.1, AC233992.3, AC239799.1, AC242426.2, AC242426.3, AC243571.2, AC243585.2, AC244453.2, AC245014.1, AC245014.3, AC245140.2,
AC246785.3, ACAA1, ACAA2, ACACA, ACAD11, ACADM, ACADS, ACADSB, ACADVL, ACAP3, ACAT1, ACAT2, ACBD4, ACBD5, ACBD7, ACD, ACER2, ACER3, ACIN1, ACKR2, ACLY, ACO1, ACO2, ACOT1, ACOT2,
ACOT7, ACOX1, ACOX3, ACP1, ACP2, ACSF2, ACSF3, ACSL1, ACSL3, ACSL6, ACSS2, ACTB, ACTG1, ACTG1P25, ACTL6A, ACTL6B, ACTMAP, ACTN1, ACTN1-DT, ACTN3, ACTN4, ACTR1B, ACTR2, ACTR3, ACTR3C,
ACTR5, ACTR6, ACTR8, ACVR1, ACVR2B, ACY1, ACYP1, ACYP2, ADA, ADAM11, ADAM15, ADAM22, ADAM28, ADAM9, ADAMTSL4, ADAP2, ADAR, ADARB1, ADAT1, ADAT2, ADAT3, ADCY3, ADCY7, ADCY9, ADD1,
ADD3, ADD3-AS1, ADGRA3, ADGRB3, ADGRE3, ADGRG6, ADGRL1, ADGRL1-AS1, ADH5, ADHFE1, ADI1, ADM, ADNP, ADNP-AS1, ADORA2A, ADORA2B, ADPGK, ADPRM, ADRA1D, ADRB1, ADRM1, ADSL, ADSS1, AEN, AF129408.1,
AF213884.3, AFDN, AFF1, AFF4, AFF4-DT, AFG1L, AFG2A, AFG3L2, AFMID, AFP, AFTPH, AGAP1, AGAP3, AGBL5, AGBL5-AS1, AGFG1, AGFG2, AGGF1, AGK, AGK-DT, AGL, AGMAT, AGO2, AGO3, AGPAT1,
AGPAT2, AGPAT3, AGPAT5, AGPS-DT, AGTPBP1, AGXT, AHCTF1, AHCY, AHCYL1, AHCYL2, AHDC1, AHI1, AHI1-DT, AHNAK, AHSA1, AHSA2P, AHSG, AIFM2, AIG1, AIMP1, AIMP2, AIRIM, AJ009632.2, AJUBA, AK1,
AK2, AK4, AK6, AK7, AKAIN1, AKAP10, AKAP13, AKAP17A, AKAP2, AKAP3, AKAP7, AKAP8, AKAP8L, AKIP1, AKIRIN1, AKIRIN2, AKR1A1, AKR1B10, AKR1C1, AKR1C3, AKR1D1, AKR7A2, AKT1, AKT1S1, AKT2,
AL020996.1, AL020997.2, AL022157.1, AL023806.1, AL023881.1, AL031432.3, AL031665.2, AL031710.2, AL031848.1, AL031848.2, AL033528.2, AL034428.1, AL035701.1, AL049780.2, AL049796.1, AL078587.1, AL080276.2, AL109614.1, AL109811.4, AL121761.1, AL132711.1, AL132857.1, AL133346.1, AL135905.1, AL136115.1,
AL136131.3, AL136172.1, AL136301.1, AL136309.4, AL137060.3, AL137784.2, AL137802.2, AL137856.1, AL138762.1, AL138831.1, AL138831.2, AL138885.2, AL138966.2, AL139035.1, AL139099.4, AL139230.1, AL139288.1, AL139384.2, AL139424.1, AL157813.1, AL157904.1, AL158152.2, AL160291.1, AL160313.1, AL161421.1,
AL161668.1, AL162258.2, AL353708.1, AL353771.1, AL353803.4, AL354811.1, AL354861.3, AL354892.1, AL355490.2, AL356309.1, AL356310.1, AL356488.2, AL356652.1, AL357033.1, AL357033.3, AL357078.1, AL357314.1, AL358613.2, AL358933.1, AL359182.1, AL359258.2, AL359711.2, AL359878.1, AL360182.2, AL365356.4,
AL365436.2, AL390294.1, AL391069.3, AL391262.1, AL392046.1, AL392172.1, AL442128.2, AL445490.1, AL445685.1, AL451085.1, AL512506.1, AL512598.1, AL512604.3, AL513320.1, AL590787.1, AL592166.1, AL592295.4, AL592402.1, AL592494.2, AL596094.1, AL627230.4, AL645608.8, AL645924.1, AL645939.4, AL645941.3,
AL691403.2, AL691432.2, AL731577.2, AL732314.6, ALAD, ALAS1, ALB, ALCAM, ALDH16A1, ALDH18A1, ALDH1A3-AS1, ALDH1L2, ALDH3A2, ALDH4A1, ALDH5A1, ALDH6A1, ALDH7A1, ALDOA, ALDOC, ALG1, ALG10, ALG10B, ALG11, ALG13, ALG1L9P,
ALG2, ALG3, ALG5, ALG8, ALG9, ALKBH1, ALKBH2, ALKBH3, ALKBH4, ALKBH5, ALKBH7, ALOX12B, ALPK1, ALYREF, AMBP, AMBRA1, AMD1, AMDHD1, AMDHD2, AMFR, AMMECR1L, AMN1, AMN1-AS1, AMOTL2, AMPD3,
AMZ2, AMZ2P1, ANAPC1, ANAPC10, ANAPC11, ANAPC13, ANAPC16, ANAPC2, ANAPC5, ANG, ANGEL1, ANGEL2, ANGPTL4, ANGPTL8, ANK2, ANKAR, ANKDD1B, ANKEF1, ANKFY1, ANKHD1, ANKHD1-DT, ANKIB1, ANKLE2, ANKMY2, ANKRD10,
ANKRD11, ANKRD12, ANKRD13A, ANKRD13B, ANKRD13C, ANKRD13C-DT, ANKRD13D, ANKRD16, ANKRD17, ANKRD17-DT, ANKRD2, ANKRD20A18P, ANKRD20A3P, ANKRD20A5P, ANKRD23, ANKRD24, ANKRD28, ANKRD31, ANKRD33B, ANKRD36, ANKRD36B, ANKRD37, ANKRD39, ANKRD46, ANKRD49,
ANKRD54, ANKRD9, ANKS1A, ANKS6, ANLN, ANO6, ANO7, ANO8, ANP32A, ANP32B, ANP32E, ANTKMT, ANTXR2, ANXA11, ANXA2, ANXA2R, ANXA4, AOPEP, AP000350.5, AP000769.2, AP000781.1, AP001062.2, AP001160.3, AP001178.1, AP001267.1,
AP001267.2, AP001269.4, AP001363.2, AP001412.1, AP001432.1, AP001437.1, AP001453.1, AP001496.2, AP001619.1, AP002433.1, AP002478.2, AP002761.4, AP003031.1, AP003068.1, AP003119.3, AP003396.3, AP003680.1, AP004609.3, AP006287.2, AP006621.1, AP1G2, AP1M2, AP2A2, AP2B1, AP2M1,
AP2S1, AP3B2, AP3D1, AP3M1, AP3M2, AP3S1, AP3S2, AP4B1, AP4E1, AP4M1, AP4S1, AP5M1, AP5S1, AP5Z1, APAF1, APBA1, APBA3, APBB2, APBB3, APC, APC2, APEH, APEX1, APEX2, APH1A,
APH1B, API5, APLF, APLP2, APMAP, APOA2, APOB, APOBEC3D, APOC1, APOC2, APOC3, APOE, APOL2, APOLD1, APP, APP-DT, APPBP2, APPL2, APRT, APTX, AQP3, AQP7, AQR, AREL1, ARF1,
ARF3, ARF5, ARFGAP1, ARFGAP2, ARFGEF1, ARFGEF1-DT, ARFGEF2, ARFRP1, ARG2, ARGLU1, ARHGAP1, ARHGAP11A, ARHGAP11B-DT, ARHGAP12, ARHGAP17, ARHGAP21, ARHGAP22, ARHGAP26, ARHGAP29, ARHGAP31-AS1, ARHGAP32, ARHGAP4, ARHGAP40, ARHGAP42-AS1, ARHGAP45,
ARHGAP5, ARHGDIA, ARHGEF1, ARHGEF12, ARHGEF16, ARHGEF17, ARHGEF17-AS1, ARHGEF18, ARHGEF19, ARHGEF2, ARHGEF2-AS2, ARHGEF25, ARHGEF28, ARHGEF37, ARHGEF39, ARID1A, ARID1B, ARID2, ARID4A, ARID4B, ARID5A, ARID5B, ARIH2, ARIH2OS, ARK2N,
ARL1, ARL14EP, ARL16, ARL17A, ARL2BP, ARL3, ARL4C, ARL4D, ARL5A, ARL5B, ARL6IP1, ARL6IP4, ARL6IP5, ARL6IP6, ARL8B, ARMC2, ARMC5, ARMC6, ARMC7, ARMC9, ARMCX5, ARMCX5-GPRASP2, ARMH3, ARMH4, ARNT,
ARPC1A, ARPC1B, ARPC3, ARPC4, ARPC4-TTLL3, ARPC5, ARPC5L, ARPIN, ARPIN-AP3S2, ARPP19, ARRB2, ARRDC1, ARRDC1-AS1, ARRDC2, ARRDC3, ARRDC3-AS1, ARSA, ARSB, ARSJ, ARSK, ART5, ARV1, ARVCF, ASAH1, ASAH2B,
ASAP1, ASAP2, ASAP3, ASB1, ASB6, ASB7, ASB8, ASCC1, ASCC2, ASCC3, ASF1B, ASH1L, ASH1L-AS1, ASIC1, ASL, ASNS, ASNSD1, ASPH, ASPNAT, ASPSCR1, ASS1, ASTE1, ASTN2, ASXL1, ATAD1,
ATAD2, ATAD3A, ATAD5, ATE1, ATF1, ATF3, ATF4, ATF5, ATF6, ATF6-DT, ATF6B, ATF7IP, ATF7IP2, ATG12, ATG14, ATG16L1, ATG16L2, ATG2A, ATG2B, ATG3, ATG4A, ATG4B, ATG4C, ATG4D, ATG5,
ATG7, ATIC, ATL1, ATL2, ATM, ATMIN, ATN1, ATOSA, ATOSB, ATOX1, ATP10D, ATP11A, ATP11B, ATP13A1, ATP13A3, ATP13A4, ATP1A1, ATP1A1-AS1, ATP1B1, ATP1B3, ATP23, ATP2A2, ATP2C1, ATP5F1A, ATP5F1B,
ATP5F1C, ATP5F1D, ATP5IF1, ATP5ME, ATP5MK, ATP5PB, ATP5PD, ATP5PF, ATP6AP1, ATP6AP1-DT, ATP6AP2, ATP6V0A1, ATP6V0A2, ATP6V0B, ATP6V0C, ATP6V0D1, ATP6V0D1-DT, ATP6V0E2, ATP6V0E2-AS1, ATP6V1A, ATP6V1B2, ATP6V1C1, ATP6V1D, ATP6V1G1, ATP6V1G2,
ATP6V1G2-DDX39B, ATP6V1H, ATP7B, ATP8B1, ATP8B1-AS1, ATP8B2, ATP9A, ATPAF1, ATPAF2, ATPSCKMT, ATR, ATRAID, ATRN, ATXN1, ATXN1L, ATXN2, ATXN2-AS, ATXN2L, ATXN7, ATXN7L3, AUNIP, AUP1, AURKA, AURKAIP1, AVL9,
AVPI1, AXDND1, AXIN2, AXL, AZI2, AZIN1, B2M, B3GALNT1, B3GALNT2, B3GALT6, B3GALT9, B3GAT1, B3GAT3, B3GNT2, B3GNT3, B3GNT5, B3GNT8, B4GALNT1, B4GALT1, B4GALT1-AS1, B4GALT2, B4GALT4, B4GALT5, B4GALT6, B4GAT1,
B4GAT1-DT, B9D2, BABAM1, BABAM2, BACC1, BACE1, BAG1, BAG4, BAG5, BAG6, BAHCC1, BAHD1, BAIAP2, BAIAP2-DT, BAIAP2L1, BAK1, BAMBI, BANF1, BANP, BAP1, BARD1, BARHL1, BATF2, BAX, BAZ1A,
BAZ1A-AS1, BAZ1B, BAZ2A, BAZ2B, BBC3, BBIP1, BBLN, BBOF1, BBS1, BBS10, BBS12, BBS4, BBS5, BBS7-DT, BBX, BCAM, BCAP29, BCAR1, BCAR3, BCAS3, BCAT1, BCCIP, BCKDHA, BCKDHB, BCKDK,
BCL10, BCL2, BCL2L1, BCL2L11, BCL2L12, BCL2L2, BCL2L2-PABPN1, BCL6, BCL6B, BCL7A, BCL7C, BCL9L, BCLAF1, BCOR, BCORL1, BCR, BCRP2, BCRP8, BCS1L, BDH1, BECN1, BEND3, BEND6, BET1L, BEX3,
BFAR, BHLHE40, BHLHE40-AS1, BICD1, BICD2, BICDL1, BICRA, BICRAL, BIN3, BIRC3, BIRC6, BISPR, BIVM, BKGD, BLCAP, BLM, BLMH, BLOC1S1, BLOC1S3, BLOC1S4, BLOC1S5, BLOC1S5-TXNDC5, BLOC1S6, BLTP1, BLTP2,
BLTP3B-DT, BLVRA, BLZF1, BMERB1, BMI1, BMP1, BMP2K, BMP2K-DT, BMP4, BMP8B, BMPR1A, BMS1, BMS1P1, BMS1P4, BMS1P4-AGAP5, BNIP2, BNIP3, BOD1, BOD1L1, BOK, BOLA1, BOLA3, BOLA3-DT, BOP1, BORA,
BORCS5, BORCS7, BORCS8, BPGM, BPHL, BPNT1, BPNT2, BPTF, BRAT1, BRCA1, BRCC3, BRD1, BRD10, BRD2, BRD4, BRD9, BRF1, BRF2, BRI3, BRIX1, BRME1, BRMS1, BRPF1, BRPF3, BRSK2,
BSG, BST2, BTAF1, BTBD1, BTBD10, BTBD3, BTBD6, BTBD7, BTBD9, BTF3L4, BTG1, BTG2, BTG2-DT, BTG3, BTK, BTNL12P, BTRC, BUD13, BUD13-DT, BUD23, BUD31, BX323046.1, BYSL, BZW1, BZW1-AS1,
BZW2, C10orf143, C10orf88, C10orf88B, C10orf95-AS1, C11orf24, C11orf58, C11orf68, C11orf71, C11orf98, C12orf43, C12orf57, C12orf60, C12orf76, C14orf119, C14orf93, C15orf40, C15orf61, C16orf46, C16orf95, C16orf95-DT, C17orf113, C17orf114, C17orf58, C17orf75,
C18orf32, C18orf54, C19orf48P, C19orf53, C19orf73, C1D, C1GALT1, C1GALT1C1L, C1orf159, C1orf174, C1orf198, C1orf21, C1orf21-DT, C1orf35, C1orf50, C1orf74, C1QBP, C1QL1, C1QTNF12, C1RL, C1S, C2, C21orf58, C21orf91, C22orf23,
C22orf39, C22orf46P, C2CD2, C2CD2L, C2CD5, C2orf15, C2orf42, C2orf68, C2orf72, C3orf38, C4BPB, C4orf33, C4orf36, C4orf46, C5orf15, C5orf22, C5orf24, C5orf63, C6orf120, C6orf136, C6orf141, C6orf47, C6orf52, C6orf62, C6orf89,
C7orf25, C8orf33, C8orf44, C8orf58, C8orf76, C8orf82, C9orf163, C9orf43, C9orf72, C9orf78, C9orf85, CA13, CA5BP1, CAAP1, CAB39, CAB39L, CABIN1, CABLES1, CABLES2, CACNB1, CACNB3, CACNB4, CACNG8, CACUL1, CACYBP,
CAD, CADM1, CADPS2, CAGE1, CALCOCO2, CALM1, CALM2, CALM3, CALR, CALR3, CAMK1, CAMK2B, CAMK2D, CAMK2G, CAMK2N1, CAMKK1, CAMKK2, CAMKMT, CAMLG, CAMSAP1, CAMSAP2, CAMTA1, CAMTA2, CANX, CAP1,
CAP1P2, CAP2, CAPG, CAPN1, CAPN1-AS1, CAPN15, CAPN7, CAPNS1, CAPRIN1, CAPRIN2, CAPS2, CAPZA1, CAPZA2, CAPZB, CARD19, CARD8, CARD8-AS1, CARF, CARM1, CARMIL1, CARNMT1, CARS1, CARS2, CASC3, CASC9,
CASD1, CASKIN2, CASP2, CASP3, CASP6, CASP7, CASP8AP2, CASP9, CAST, CASTOR1, CASTOR2, CASTOR3P, CAT, CATSPER2P1, CATSPERD, CAVIN3, CBFA2T2, CBFB, CBLC, CBLN3, CBR3-AS1, CBR4, CBS, CBX1, CBX2,
CBX3, CBX3P2, CBX4, CBY1, CC2D1A, CC2D2B, CCAR2, CCDC106, CCDC107, CCDC110, CCDC112, CCDC117, CCDC12, CCDC121, CCDC122, CCDC124, CCDC125, CCDC126, CCDC127, CCDC134, CCDC136, CCDC137, CCDC138, CCDC14, CCDC142,
CCDC144CP, CCDC144NL, CCDC146, CCDC150, CCDC157, CCDC18, CCDC186, CCDC24, CCDC25, CCDC28A, CCDC28A-AS1, CCDC3, CCDC32, CCDC34, CCDC38, CCDC40, CCDC43, CCDC47, CCDC51, CCDC57, CCDC66, CCDC7, CCDC71, CCDC77, CCDC78,
CCDC82, CCDC83, CCDC86, CCDC88A, CCDC88B, CCDC88C, CCDC88C-DT, CCDC9, CCDC90B, CCDC92, CCDC92B, CCDC97, CCER1, CCL15, CCM2, CCN1, CCN2, CCNB1, CCNB1IP1, CCNB2, CCNC, CCND1, CCND3, CCNDBP1, CCNE2,
CCNF, CCNG1, CCNG2, CCNH, CCNI, CCNK, CCNL1, CCNL2, CCNO, CCNO-DT, CCNP, CCNQ, CCNY, CCNYL1, CCP110, CCPG1, CCS, CCSAP, CCSER2, CCT2, CCT3, CCT4, CCT5, CCT6A, CCT6B,
CCT6P1, CCT6P3, CCT8, CCZ1, CCZ1B, CCZ1P1, CD151, CD164, CD27-AS1, CD274, CD276, CD2AP, CD40, CD44, CD63, CD63-AS1, CD82, CD8A, CD99, CD99P1, CDAN1, CDC123, CDC14B, CDC16, CDC20,
CDC20-DT, CDC25A, CDC25B, CDC25C, CDC26, CDC27, CDC34, CDC37, CDC37L1, CDC37L1-DT, CDC40, CDC42, CDC42BPA, CDC42EP1, CDC42EP4, CDC42SE1, CDC42SE2, CDC45, CDC50A, CDC7, CDCA4, CDCA7, CDCA7L, CDCA8, CDH2,
CDH23, CDH24, CDHR2, CDIP1, CDIPT, CDIPTOSP, CDK1, CDK11A, CDK11B, CDK12, CDK13, CDK16, CDK17, CDK18, CDK2, CDK4, CDK5, CDK5R1, CDK5RAP1, CDK6, CDK6-AS1, CDK7, CDK8, CDK9, CDKL1,
CDKL3, CDKL4, CDKL5, CDKN1A, CDKN1B, CDKN2A, CDKN2AIP, CDKN2C, CDPF1, CDR2, CDR2-DT, CDRT15P3, CDS1, CDT1, CDV3, CDYL, CDYL-AS1, CEACAM16-AS1, CEBPA, CEBPB-AS1, CEBPG, CEBPZ, CELF1, CEMIP2, CENATAC,
CENPA, CENPBD1P, CENPC, CENPK, CENPL, CENPN, CENPP, CENPQ, CENPS, CENPS-CORT, CENPT, CENPU, CENPW, CENPX, CEP104, CEP112, CEP135, CEP170, CEP170B, CEP192, CEP250, CEP290, CEP43, CEP44, CEP55,
CEP57, CEP57L1, CEP76, CEP78, CEP83, CEP85, CEP95, CEPT1, CERK, CEROX1, CERS2, CERS5, CERS6, CERT1, CES1, CES2, CES3, CETN3, CETN3-AS1, CFAP119, CFAP184, CFAP20, CFAP206, CFAP210, CFAP276,
CFAP36, CFAP410, CFAP418, CFAP43, CFAP52, CFAP61, CFAP69, CFAP74, CFAP97, CFDP1, CFL1, CFL2, CFLAR, CGGBP1, CGN, CGRRF1, CHAF1B, CHAMP1, CHCHD1, CHCHD10, CHCHD2, CHCHD4, CHCHD5, CHCHD7, CHCT1,
CHD1, CHD1L, CHD2, CHD4, CHD7, CHD8, CHD9, CHDH, CHEK1, CHEK2, CHERP, CHIC2, CHID1, CHILL1, CHKA, CHKB, CHKB-CPT1B, CHKB-DT, CHLSN, CHML, CHMP1A, CHMP1B, CHMP2A, CHMP2B, CHMP3,
CHMP4A, CHMP4B, CHMP4C, CHMP5, CHMP6, CHMP7, CHN2, CHORDC1, CHPF, CHPF2, CHPT1, CHRAC1, CHRD, CHRNA5, CHRNA7, CHRNB1, CHRNB2, CHST12, CHST15, CHSY1, CHTF18, CHTF8, CHURC1, CHURC1-FNTB, CIAO1,
CIAO2A, CIAO2B, CIAPIN1, CIB2, CIBAR1, CIBAR1-DT, CIC, CILK1, CIMAP1B, CIMIP2B, CIMIP2C, CINP, CIPC, CISD1, CISD3, CISH, CITED1, CITED4, CIZ1, CKAP2, CKAP2-DT, CKAP2L, CKAP4, CKAP5, CKMT2-AS1,
CKS2, CLASP1, CLASRP, CLCN2, CLCN3, CLCN5, CLCN7, CLDN1, CLDN16, CLDN23, CLDN6, CLDND1, CLDND2, CLEC11A, CLEC16A, CLHC1, CLIC1, CLIC3, CLIC4, CLINT1, CLIP1, CLK3, CLN5, CLN6, CLN8,
CLN8-AS1, CLNS1A, CLOCK, CLPB, CLPP, CLPTM1L, CLPX, CLSTN1, CLSTN3, CLTA, CLTB, CLTC, CLU, CLUH, CLUHP3, CLYBL, CMBL, CMC1, CMC2, CMC4, CMIP, CMPK1, CMTM4, CMTR1, CMTR2,
CNBD2, CNBP, CNDP2, CNEP1R1, CNGA1, CNGA4, CNIH1, CNIH2, CNIH3, CNIH4, CNN2, CNNM2, CNNM3, CNOT1, CNOT10, CNOT11, CNOT12, CNOT2, CNOT6, CNOT6L, CNOT7, CNOT8, CNOT9, CNPPD1, CNPY4,
CNST, CNTD1, CNTNAP2, CNTRL, CNTROB, COA1, COA3, COA4, COA5, COA6, COA6-AS1, COA7, COA8, COASY, COBLL1, COG1, COG2, COG3, COG5, COG7, COG8, COIL, COL19A1, COL1A1, COL27A1,
COL6A4P1, COL9A2, COL9A3, COLCA1, COLEC11, COLGALT1, COMMD1, COMMD10, COMMD2, COMMD3, COMMD3-BMI1, COMMD4, COMMD6, COMMD7, COMMD8, COMMD9, COMT, COMTD1, COP1, COPB1, COPB2, COPB2-DT, COPE, COPG2, COPRS,
COPS2, COPS3, COPS4, COPS5, COPS6, COPS7A, COPS7B, COPS8, COPS8-DT, COPS9, COPZ1, COQ10B, COQ5, COQ6, COQ8A, COQ8B, COQ9, CORO1A, CORO1B, CORO1C, CORO2A, CORO6, CORO7, COSMOC, COTL1,
COX10, COX10-DT, COX11, COX15, COX16, COX17, COX19, COX4I1, COX5B, COX6B2, COX6C, COX7A2L, COX7C, COXFA4, CPAP, CPB2, CPD, CPE, CPEB2, CPEB2-DT, CPEB3, CPEB4, CPLX2, CPN2, CPNE1,
CPNE3, CPNE8, CPPED1, CPQ, CPS1, CPSF1, CPSF2, CPSF3, CPSF4, CPSF6, CPSF7, CPT2, CPTP, CPVL, CRACD, CRACR2B, CRADD, CRAMP1, CRAT, CRCP, CREB1, CREB3, CREB3L2, CREB3L4, CREBBP,
CREBL2, CREBRF, CREBZF, CRELD1, CREM, CRIM1, CRIM1-DT, CRIP1, CRIPT, CRLF3, CRLS1, CRNKL1, CROCCP2, CROCCP3, CROT, CRTC2, CRTC3, CRTC3-AS1, CRY2, CRYBB2P1, CRYM, CRYZ, CRYZL1, CRYZL2P, CRYZL2P-SEC16B,
CS, CSAD, CSE1L-DT, CSF1, CSGALNACT2, CSGALNACT2-DT, CSK, CSKMT, CSNK1A1, CSNK1D, CSNK1E, CSNK1G1, CSNK1G2, CSNK1G3, CSNK2A1, CSNK2A2, CSPP1, CSRP1, CSRP1-AS1, CSTB, CSTF1, CSTF2, CSTPP1, CTBP1, CTBP1-DT,
CTBP2, CTBS, CTDNEP1, CTDP1, CTDSP1, CTDSP2, CTDSPL2, CTIF, CTNNA1, CTNNA1-AS1, CTNNB1, CTNNBIP1, CTNNBL1, CTNND1, CTNS, CTPS1, CTR9, CTSB, CTSC, CTSD, CTSH, CTSV, CTSZ, CTTNBP2, CTTNBP2NL,
CTU2, CTXN2, CUEDC1, CUL1, CUL3, CUL4A, CUL4B, CUL7, CUL9, CUTC, CUX1, CWC15, CWC22, CWC25, CWC27, CWF19L1, CWF19L2, CXADR, CXCL12, CXorf58, CXXC5, CYB561A3, CYB561D1, CYB5A, CYB5B,
CYB5D2, CYB5R1, CYB5R4, CYB5R5, CYBA, CYBC1, CYC1, CYGB, CYLD, CYP24A1, CYP27B1, CYP2D6, CYP2E1, CYP2J2, CYP2W1, CYP4F11, CYP4F12, CYP4F3, CYP51A1, CYP51A1-AS1, CYP7B1, CYREN, CYSRT1, CYTH1, D2HGDH,
DAAM1, DAB1, DAB2IP, DAD1, DAG1, DAGLA, DAGLB, DALRD3, DANCR, DAO, DAP-DT, DAP3, DAPK1, DAPK2, DAPK3, DARS2, DAZAP1, DBF4, DBIL5P, DBN1, DBNDD1, DBNDD2, DBNL, DBR1, DCAF1,
DCAF11, DCAF12, DCAF13, DCAF15, DCAF16, DCAF17, DCAF5, DCAF6, DCAF7, DCAF8, DCAKD, DCBLD1, DCBLD2, DCDC1, DCK, DCLRE1A, DCLRE1B, DCLRE1C, DCP1A, DCP1B, DCP2, DCPH1, DCTD, DCTN1, DCTN5,
DCTN6, DCTN6-DT, DCTPP1, DCUN1D1, DCUN1D2, DCUN1D3, DCUN1D4, DCUN1D5, DCXR, DCXR-DT, DDA1, DDAH1, DDAH2, DDB1, DDB2, DDC, DDHD2, DDI2, DDIT3, DDIT4, DDO, DDOST, DDT, DDX1, DDX11,
DDX11-AS1, DDX11L10, DDX11L5, DDX17, DDX18, DDX19A, DDX19A-DT, DDX19B, DDX21, DDX27, DDX28, DDX31, DDX39A, DDX3X, DDX41, DDX42, DDX46, DDX5, DDX50, DDX51, DDX52, DDX54, DDX55, DDX56, DDX59,
DDX59-AS1, DDX6, DDX60L, DEAF1, DECR1, DECR2, DEDD, DEDD2, DEF6, DEF8, DEK, DELE1, DENND10, DENND11, DENND1C, DENND2B, DENND2C, DENND3, DENND3-AS1, DENND4A, DENND4B, DENND4C, DENND5A, DENND6A, DENND6A-DT,
DENND6B, DENR, DEPDC1, DEPDC1B, DEPDC4, DEPDC5, DEPDC7, DEPP1, DERA, DERL1, DESI1, DESI2, DET1, DEXI, DFFA, DFFB, DGAT1, DGAT2, DGAT2-DT, DGCR2, DGCR8, DGKA, DGKD, DGKE, DGKI,
DGLUCY, DHCR24, DHCR7, DHCR7-DT, DHFR, DHFR2, DHODH, DHPS, DHRS1, DHRS11, DHRS12, DHRS13, DHRS3, DHRS4, DHRS4-AS1, DHRS4L2, DHRS7, DHX15, DHX30, DHX32, DHX33, DHX40, DHX57, DHX8, DHX9,
DIABLO, DIAPH1, DICER1, DICER1-AS1, DIDO1, DIMT1, DIO1, DIP2A, DIP2B, DIP2C, DIPK1A, DIPK2A, DIS3, DIS3L, DIS3L-AS1, DIS3L2, DIXDC1, DKFZP434A062, DKKL1, DLAT, DLC1, DLD, DLEU2, DLG1, DLG1-AS1,
DLG2, DLG4, DLGAP4, DLGAP4-AS1, DLL1, DLST, DLX6, DMAC2L, DMD, DMGDH, DMKN, DMTF1, DMTF1-AS1, DMWD, DMXL1, DNAAF1, DNAAF10, DNAAF19, DNAAF3, DNAAF5, DNAH14, DNAI1, DNAJA2, DNAJA2-DT, DNAJA3,
DNAJA4-DT, DNAJB1, DNAJB11, DNAJB12, DNAJB14, DNAJB2, DNAJB4, DNAJB9, DNAJC1, DNAJC10, DNAJC13, DNAJC14, DNAJC16, DNAJC17, DNAJC2, DNAJC21, DNAJC24, DNAJC27, DNAJC27-AS1, DNAJC3-DT, DNAJC30, DNAJC4, DNAJC5, DNAJC7, DNAJC8,
DNAJC9, DNAJC9-AS1, DNAL1, DNAL4, DNLZ, DNM1, DNM1L, DNMT1, DNMT3A, DNMT3B, DNPEP, DNPEP-AS1, DNPH1, DNTTIP1, DNTTIP2, DOC2A, DOCK4, DOCK6, DOCK7, DOCK7-DT, DOHH, DOK1, DOK4, DOLK, DONSON,
DPAGT1, DPCD, DPH1, DPH2, DPH3, DPH5, DPH5-DT, DPH6-DT, DPH7, DPM1, DPM2, DPP3, DPP4, DPP7, DPP8, DPP9, DPY19L1, DPY19L2P3, DPY19L3, DPY19L4, DPY30, DPYSL2, DR1, DRAM1, DRAM2,
DRAP1, DRC10, DRC4, DRC8, DRC9, DRG1, DRG2, DROSHA, DSC2, DSCC1, DSE, DSP, DSP-AS1, DST, DSTYK, DTD1, DTD2, DTL, DTNA, DTNB, DTNBP1, DTWD1, DTWD2, DTX2, DTX4,
DTYMK, DUS1L, DUS2, DUS4L, DUSP10, DUSP11, DUSP12, DUSP14, DUSP16, DUSP2, DUSP28, DUSP3, DUSP5, DUSP6, DUSP9, DUT, DUT-AS1, DVL1, DVL2, DVL3, DXO, DYM, DYNC1LI1, DYNC2I1, DYNC2LI1,
DYNLL1, DYNLL2-DT, DYNLT1, DYNLT2, DYNLT2B, DYRK1A, DYRK2, DYRK3, DYRK3-AS1, DYRK4, DZIP3, E2F1, E2F3, E2F6, E2F7, EAF1, EAPP, EARS2, EBAG9, EBLN3P, ECE1, ECE2, ECHDC1, ECHDC2, ECI2-DT,
ECPAS, ECSIT, ECT2, EDC4, EDEM1, EDEM2, EDF1, EEF1A1, EEF1A1P23, EEF1A1P45, EEF1AKMT1, EEF1AKMT2, EEF1D, EEF1E1, EEF1G, EEF2, EEF2K, EEFSEC, EEIG1, EEPD1, EFCAB11, EFCAB12, EFCAB13, EFCAB14, EFCAB5,
EFCAB6, EFHC1, EFHD2, EFL1, EFNA3, EFNB2, EFTUD2, EGFR, EGLN1, EGLN2, EGLN3, EGOT, EGR1, EGR2, EHBP1, EHD1, EHD4, EHHADH, EHMT1, EHMT2, EI24, EIF1AD, EIF2A, EIF2AK1, EIF2AK2,
EIF2AK3, EIF2AK3-DT, EIF2AK4, EIF2B1, EIF2B2, EIF2B4, EIF2B5, EIF2D, EIF2S1, EIF2S3, EIF3F, EIF3G, EIF3H, EIF3I, EIF3J-DT, EIF3L, EIF3M, EIF4A1, EIF4A2, EIF4A3, EIF4B, EIF4E, EIF4E2, EIF4EBP1, EIF4EBP2,
EIF4ENIF1, EIF4G1, EIF4G2, EIF4G3, EIF5, EIF5A, EIPR1, ELAC1, ELAC2, ELAPOR1, ELAVL1, ELF1, ELF2, ELK3, ELK4, ELL, ELL2, ELL3, ELMOD1, ELMOD2, ELOA, ELOA-AS1, ELOC, ELOF1, ELOVL1,
ELOVL2, ELOVL2-AS1, ELOVL6, ELP1, ELP2, ELP4, ELP5, EMBP1, EMC1, EMC1-AS1, EMC3, EMC4, EMC6, EMC7, EMC8, EMC9, EMD, EME1, EME2, EMG1, EMG1-1, EML3, EML5, EML6, EMP1,
EMSY, EMSY-DT, EMX1, ENAH, ENDOG, ENDOV, ENHO, ENKUR, ENO1, ENO2, ENO3, ENOX2, ENPP3, ENSA, ENSG00000064489, ENSG00000105793, ENSG00000111671, ENSG00000111850, ENSG00000115239, ENSG00000119812, ENSG00000120709, ENSG00000124224, ENSG00000124593, ENSG00000139323, ENSG00000140650
